# abnormal cortical bone morphology

Organism: Homo sapiens
Source: Harmonizome dataset HPO Gene-Disease Associations
Set type: phenotype
Association: gene-phenotype associations by mapping disease genes to disease phenotypes
Measurement: association by data aggregation

An abnormality of compact bone (also known as cortical bone), which forms the dense surface of bones. (Human Phenotype Ontology, HP_0003103)

Genes (35):
- KIF1A (kinesin family member 1A)
- SOST (sclerostin)
- ANO5 (anoctamin 5)
- LIFR (LIF receptor subunit alpha)
- SH3PXD2B (SH3 and PX domains 2B)
- LRP5 (LDL receptor related protein 5)
- NSDHL (NAD(P) dependent 3-beta-hydroxysteroid dehydrogenase NSDHL)
- CYP2R1 (cytochrome P450 family 2 subfamily R member 1)
- TGFB1 (transforming growth factor beta 1)
- VDR (vitamin D receptor)
- WNK1 (WNK lysine deficient protein kinase 1)
- SLC34A3 (solute carrier family 34 member 3)
- GJA1 (gap junction protein alpha 1)
- GLE1 (GLE1 RNA export mediator)
- ADAMTS10 (ADAM metallopeptidase with thrombospondin type 1 motif 10)
- RETREG1 (reticulophagy regulator 1)
- HPGD (15-hydroxyprostaglandin dehydrogenase)
- FAM111A (FAM111 trypsin like peptidase A)
- PEX19 (peroxisomal biogenesis factor 19)
- SCN9A (sodium voltage-gated channel alpha subunit 9)
- SLCO2A1 (solute carrier organic anion transporter family member 2A1)
- FBN1 (fibrillin 1)
- LEMD3 (LEM domain containing 3)
- CLCN5 (Cl-/H+ antiporter 5)
- SETBP1 (SET binding protein 1)
- AGA (aspartylglucosaminidase)
- TBXAS1 (thromboxane A synthase 1)
- LRP4 (LDL receptor related protein 4)
- MCPH1 (microcephalin 1)
- CYP27B1 (cytochrome P450 family 27 subfamily B member 1)
- COL1A1 (collagen type I alpha 1 chain)
- TRPV4 (transient receptor potential cation channel subfamily V member 4)
- AKT1 (AKT serine/threonine kinase 1)
- PTDSS1 (phosphatidylserine synthase 1)
- FLNA (filamin A)

Link: http://compbio.charite.de/hpoweb/showterm?id=HP:0003103
